Organism: Homo sapiens
Source: Enrichr library Cancer Cell Line Encyclopedia
Set type: genes highly expressed in a cancer cell line relative to other lines
Resource: https://portals.broadinstitute.org/ccle/home

Genes (150):
- CTSK (cathepsin K)
- LOC100287216
- TCF21 (transcription factor 21)
- LOC255480
- LPAR3 (lysophosphatidic acid receptor 3)
- PAMR1 (peptidase domain containing associated with muscle regeneration 1)
- DIRC3 (disrupted in renal carcinoma 3)
- TBX5 (T-box transcription factor 5)
- ANO4 (anoctamin 4)
- SOD3 (superoxide dismutase 3)
- BDKRB1 (bradykinin receptor B1)
- OLFML1 (olfactomedin like 1)
- MYOCD (myocardin)
- MCTP2 (multiple C2 and transmembrane domain containing 2)
- TNFSF18 (TNF superfamily member 18)
- COL7A1 (collagen type VII alpha 1 chain)
- WNT5B (Wnt family member 5B)
- LOC400550
- SLC4A4 (solute carrier family 4 member 4)
- CST1 (cystatin SN)
- BDKRB2 (bradykinin receptor B2)
- C8orf34 (chromosome 8 open reading frame 34)
- PDCD1LG2 (programmed cell death 1 ligand 2)
- SLC6A6 (solute carrier family 6 member 6)
- PF4V1 (platelet factor 4 variant 1)
- CYGB (cytoglobin)
- MAP3K7CL (MAP3K7 C-terminal like)
- LOC285419
- LOC283104
- SH3RF3 (SH3 domain containing ring finger 3)
- USP9Y (ubiquitin specific peptidase 9 Y-linked)
- FAM13A-AS1 (FAM13A antisense RNA 1)
- LRRN4CL (LRRN4 C-terminal like)
- CCDC186 (coiled-coil domain containing 186)
- CATSPERE (catsper channel auxiliary subunit epsilon)
- KCNJ6 (potassium inwardly rectifying channel subfamily J member 6)
- SYNPO2 (synaptopodin 2)
- INSC (INSC spindle orientation adaptor protein)
- TRPA1 (transient receptor potential cation channel subfamily A member 1)
- SERINC1 (serine incorporator 1)
- OTULINL (OTU deubiquitinase with linear linkage specificity like)
- GRIA3 (glutamate ionotropic receptor AMPA type subunit 3)
- CYSLTR1 (cysteinyl leukotriene receptor 1)
- FGF9 (fibroblast growth factor 9)
- PLA2G4C (phospholipase A2 group IVC)
- LOC100506542
- CALM2 (calmodulin 2)
- ARMC9 (armadillo repeat containing 9)
- ANKFN1 (ankyrin repeat and fibronectin type III domain containing 1)
- TEX11 (testis expressed 11)
- BTRC (beta-transducin repeat containing E3 ubiquitin protein ligase)
- PRPH2 (peripherin 2)
- MANBA (mannosidase beta)
- CXCL14 (C-X-C motif chemokine ligand 14)
- LOC100130938
- TBX2 (T-box transcription factor 2)
- GLT8D2 (glycosyltransferase 8 domain containing 2)
- HSD17B6 (hydroxysteroid 17-beta dehydrogenase 6)
- CCDC102B (coiled-coil domain containing 102B)
- OPN1SW (opsin 1, short wave sensitive)
- ELSPBP1 (epididymal sperm binding protein 1)
- CCDC81 (coiled-coil domain containing 81)
- SLC14A1 (solute carrier family 14 member 1 (Kidd blood group))
- LOC729420
- KRTAP1-5 (keratin associated protein 1-5)
- SFRP2 (secreted frizzled related protein 2)
- SAMD14 (sterile alpha motif domain containing 14)
- FILIP1L (filamin A interacting protein 1 like)
- FRY-AS1 (FRY antisense RNA 1)
- TMTC1 (transmembrane O-mannosyltransferase targeting cadherins 1)
- CNTN4 (contactin 4)
- TMEM176B (transmembrane protein 176B)
- FGF7 (fibroblast growth factor 7)
- HSD17B2 (hydroxysteroid 17-beta dehydrogenase 2)
- SGIP1 (SH3GL interacting endocytic adaptor 1)
- PDE5A (phosphodiesterase 5A)
- MOSPD2 (motile sperm domain containing 2)
- FRY (FRY microtubule binding protein)
- ACTG2 (actin gamma 2, smooth muscle)
- ZNF295-AS1 (ZNF295 antisense RNA 1)
- PSG4 (pregnancy specific beta-1-glycoprotein 4)
- FAM228A (family with sequence similarity 228 member A)
- CPED1 (cadherin like and PC-esterase domain containing 1)
- COLEC10 (collectin subfamily member 10)
- NPY (neuropeptide Y)
- PSG11 (pregnancy specific beta-1-glycoprotein 11)
- MRGPRF (MAS related GPR family member F)
- C3orf18 (chromosome 3 open reading frame 18)
- IL1RN (interleukin 1 receptor antagonist)
- PRICKLE2 (prickle planar cell polarity protein 2)
- ITGA8 (integrin subunit alpha 8)
- CHL1 (cell adhesion molecule L1 like)
- DENND2A (DENN domain containing 2A)
- IL1RAPL2 (interleukin 1 receptor accessory protein like 2)
- RIPOR3 (RIPOR family member 3)
- ZBTB49 (zinc finger and BTB domain containing 49)
- COX7A1 (cytochrome c oxidase subunit 7A1)
- IRAG1 (inositol 1,4,5-triphosphate receptor associated 1)
- NIPAL3 (NIPA like domain containing 3)
- SLC16A6 (solute carrier family 16 member 6)
- CSGALNACT2 (chondroitin sulfate N-acetylgalactosaminyltransferase 2)
- ADAMTS19 (ADAM metallopeptidase with thrombospondin type 1 motif 19)
- HCFC2 (host cell factor C2)
- BDH2 (3-hydroxybutyrate dehydrogenase 2)
- TEK (TEK receptor tyrosine kinase)
- NCKAP5 (NCK associated protein 5)
- HECW1 (HECT, C2 and WW domain containing E3 ubiquitin protein ligase 1)
- UACA (uveal autoantigen with coiled-coil domains and ankyrin repeats)
- SPATA18 (spermatogenesis associated 18)
- CNN1 (calponin 1)
- COL8A2 (collagen type VIII alpha 2 chain)
- DLL4 (delta like canonical Notch ligand 4)
- FOXF1 (forkhead box F1)
- GALNT15 (polypeptide N-acetylgalactosaminyltransferase 15)
- LOC100506175
- EVA1B (eva-1 homolog B)
- TACR1 (tachykinin receptor 1)
- CNTN3 (contactin 3)
- CSDC2 (cold shock domain containing C2)
- CHRM2 (cholinergic receptor muscarinic 2)
- SALL1 (spalt like transcription factor 1)
- NPM2 (nucleophosmin/nucleoplasmin 2)
- ADAMTS5 (ADAM metallopeptidase with thrombospondin type 1 motif 5)
- PDPN (podoplanin)
- TCEAL7 (transcription elongation factor A like 7)
- NEGR1 (neuronal growth regulator 1)
- RFTN2 (raftlin family member 2)
- ATCAY (ATCAY kinesin light chain interacting caytaxin)
- SYPL2 (synaptophysin like 2)
- INMT (indolethylamine N-methyltransferase)
- BMP2 (bone morphogenetic protein 2)
- LMOD1 (leiomodin 1)
- PLEKHO2 (pleckstrin homology domain containing O2)
- SLC27A6 (solute carrier family 27 member 6)
- PIEZO2 (piezo type mechanosensitive ion channel component 2)
- PRRX2 (paired related homeobox 2)
- FAM162B (family with sequence similarity 162 member B)
- SOX6 (SRY-box transcription factor 6)
- CASP12 (caspase 12 (gene/pseudogene))
- WFDC1 (WAP four-disulfide core domain 1)
- CAB39L (calcium binding protein 39 like)
- HERC3 (HECT and RLD domain containing E3 ubiquitin protein ligase 3)
- RARRES2 (retinoic acid receptor responder 2)
- PCDH18 (protocadherin 18)
- SPON2 (spondin 2)
- DNAI3 (dynein axonemal intermediate chain 3)
- NEXN-AS1 (NEXN antisense RNA 1)
- NTM (neurotrimin)
- DGKI (diacylglycerol kinase iota)
- LOC100505702

Set: HS172T URINARY TRACT
